PRDM9 (PR/SET domain 9)
Homo sapiens, ChEA3, Enrichr query co-occurrence library

Content: the 300 genes that most often appear with the factor in gene lists submitted for enrichment analysis

Co-occurring genes (299):
NCOA3, EGR1, PTP4A3, HOOK2, PLPPR3, TINAGL1, AURKB, CHD6, DLEC1, CDH19, CXCL10, BHLHE40, CDKN1A, FOS, PDPK1, HHAT, SERPINB8, LGALS12, PMEL, FGFR1, RGS18, HOOK1, TRPM2, CHEK2, FANCA,
ATF3, CELSR1, COLEC11, VSIG2, PXDN, PCDHB16, PLA2G4A, CADPS2, FADS1, CDH18, JUN, NDRG1, CACNA1A, VEGFA, HECA, LOXL2, PKN1, EGLN3, SOAT2, FZD9, DNPEP, OSER1, CTDSP2, KLF4, GDF15,
DDR2, LPAR1, MOCOS, CDH12, CPA4, ANGPTL4, LRIG1, DDIT4, IGFBP3, TRIB1, NR4A2, CITED2, ADGRV1, GATA3, PPARGC1A, MMP25, PIK3R1, EGR2, TRPS1, EPHA3, CBLB, DUSP12, EFNA2, NPPC, MRTFA,
KHSRP, SMIM29, MAF, DUSP6, FBF1, BTF3P11, CD36, DPYSL2, POPDC1, OBSCN, NRXN1, ETV1, MEF2C, TENT5C, SLC7A11, NFIA, ADGRL3, S100G, FOSB, NR4A1, LRP1B, ID2, SMARCA2, PFKFB3, PRKCSH,
SLC6A2, LPL, IL15, COBL, PROX1, BCL6, MAFB, FOSL2, POLR1G, PRDM1, CDH9, CCN2, BTG2, USH2A, PTGS2, NAV2, SOX9, MYC, FLNB, CTNND2, TTN, TLL1, ESR1, RHOB, PLXNA2,
RGS2, FMO4, CHD2, NR3C2, ANGPT1, CYP21A2, PSMA7, PLOD2, IGF1, TNS3, ABCB1, LGALSL, PCDH7, IL6, MPP2, ZFHX3, UTRN, MYO10, PLIN4, PSAT1, CACNA1E, DMD, THRB, CDH10, DNAH5,
GADD45B, PCDH10, SALL1, CADM1, CD200R1, PCDH15, BCL11A, SOX11, MAFF, ABLIM1, CXCR4, CSMD1, IRS2, C1QTNF1, ADAMTS20, LAMA1, CRIM1, C3, ADH7, ID3, GRIK5, LHFPL3, ANK1, EGFR, NPRL3,
ZFHX4, ABCA1, MYO18B, DYSF, VWF, ARRDC3, CSMD3, PDZD2, TCF7L2, HMCN1, DUSP10, IRS1, ACKR3, ANO3, MECOM, PSD3, INPP4B, CNTN5, SLURP1, ARHGAP42, GBE1, JARID2, EPHA4, COL5A1, DPP6,
TENM4, COL12A1, SGK1, UNC5B, TGIF1, TGFB2, CSTB, ZFP36L1, FEM1C, TLE4, DUSP5, METAP2, CD55, MME, FMN2, PIK3R3, DHRS3, CCND1, RORA, DDIT3, PRKN, DLGAP1, NEURL1, BCL2, SULF2,
TLR4, EMP1, PCDHGA5, ETS1, HYAL1, MYB, CCL2, AKAP6, BASP1, ROBO1, KLF9, ADGRL2, SLC2A3, FGF1, GYPC, PAEP, ITIH5, EYA2, NR5A1, CXXC1, MKI67, GADD45G, RUNX1, LPIN1, IFIH1,
NR4A3, USP18, FAT3, GDNF, SLC8A1, EFNA5, AHNAK, ZC3H12A, CBX4, TNS1, FZD7, VAV3, KMT2C, TEX14, KCNJ2, LIFR, NR3C1, BRINP3, ITGA6, NR1D1, ELMO1, SATB1, SYNE2, JUNB, DOCK10,
ST8SIA4, ESRRG, ZEB2, CA2, COL15A1, DMTF1, HIF3A, DUSP4, PITRM1, GATD3, EPAS1, NEDD4L, AFF3, PBX1, TGM2, PDE4DIP, TRAF3, NLRP6, CREB5, FGFR2, NR2F2, CPEB4, HDAC9, RETREG1
